# Rbak (RB-associated KRAB zinc finger)

Organism: Mus musculus
Source: DoRothEA, low-confidence levels D and E
Confidence scale: A (highest, curated) to E (lowest, predicted from motifs or co-expression)

Confidence E, positive mode of regulation (263):
Mios, Alg10, Trpm7, Pkn2, Thoc2, Tasor2, Zfp354a, Paxbp1, Rfx7, Mapk8, Palb2, Nr2c2, Usp24, Sf3b1, Trim33, G2e3, Tnks2, Dmtf1, Zbtb1, Krit1, Sike1, Rbm27, Psmd5, Rrn3, Mtpap,
Ankrd49, Hspa14, Rbm26, Caap1, Trit1, Zmym4, Bdp1, Uba5, Zfp383, Fam199x, U2surp, 2310057M21Rik, Snx13, Ibtk, Haus6, Ncbp3, Nipbl, Ccnt2, Usp48, Taf2, Pdcd7, Ubp1, Zfp655, Ints2, Rmp24,
Ranbp6, Usp16, Nsd3, Tmx3, Zfy1, Pyroxd1, Esco1, Zc3h8, Npat, 4930453N24Rik, Cul4b, Usp45, Dmtf1l, Atg2b, Odr4, Zcchc9, Socs6, Pphln1, Zfp317, Cnot2, Gtpbp10, Zfy2, Poc1b, Med23, Tmtc3,
Dnajb14, Mon2, Ythdc2, Xpo4, Suz12, Brwd3, Sec23ip, Zmym6, Tyw5, Rps6kb1, Ark2n, Zfp30, Rc3h1, Zfp354b, Akap10, Nol8, Scyl2, Ahctf1, Atr, Coil, Wdr36, Ppp4r3b, Cspp1, Zfp24, Sbno1,
Thumpd1, Dcaf10, Gopc, Zfp180, Cnot6, Trappc8, Ubr2, Cep295, Thumpd2, Smchd1, Rad17, Zfp800, Tex10, Map3k7, Tes3-ps, Relch, Prpf4b, Ubxn4, Cul5, Pex1, Dcun1d1, Pcgf6, Tmem267, Haus3, Tcerg1,
Fastkd3, Ireb2, Rslcan18, Ankhd1, Fbxo28, Ddx52, Zup1, Fnbp4, Zfp451, Obi1, Setdb1, Ccnc, Sltm, Gorab, Washc4, Ccar1, Lgals8, Mob1b, Wdr37, Zbtb35, Ice1, Scaf11, Tent4a, Tasor, Bclaf1,
Tent2, Tdg, Wdr33, Ltn1, Faf2, Cog3, Mfn1, Trim13, Mettl14, Rnft1, Smad4, Tada1, Brwd1, Zfp791, Smc6, Smc5, Cep57, Prpf39, Elmod2, Zfp7, Mysm1, Srek1ip1, Gcfc2, Trappc13, Phf6,
Ap5m1, Psmd12, Ppp6r3, Zfp654, Rsrc2, Chd9, Irak4, Ap1g1, Avl9, Ss18, Rnf111, Srsf11, Lin7c, Krr1, Uspl1, Zfp182, Rnmt, Tgds, Srsf10, Tial1, Ino80d, Wdr11, Dis3, Zfp560, Setd2,
Tia1, Rif1, Zfp148, Rc3h2, Maskbp3, Golgb1, Vps36, Zfp507, Mier3, Zkscan8, Ankrd12, Ptar1, Prpf40a, Cdk13, Zbtb41, Tmem168, Ubxn7, Topbp1, Rmp64, 3110001I22Rik, Tpp2, Zfp326, Edrf1, Vcpkmt, Ppp4r3a,
Zc3h11a, Lins1, Rbbp6, Suds3, Zfp78, Ralgapb, Zfp260, Slc25a46, Napg, Zfp941, Zscan12, Mtx3, Ankrd17, Atg12, Med17, Angel2, Kctd3, Fnta, Poglut1, Etaa1, Nup54, Zbtb44, Naa16, Pus7l, Nup42,
Nudt21, Smarcad1, Zfp566, Zfp292, Vcpip1, Zcchc8, Phf20l1, Usp15, Pan3, Zfp770, Cep20, Vps54, Zfp12
